# PMC8423434-mmc7.xlsx-OCT4 HENSM-Genes N 666 POU5F1

Organism: Homo sapiens
Source: Enrichr library Rummagene transcription factors
Set type: gene sets mined from supplementary tables of open-access papers
Resource: https://rummagene.com/

Genes (454):
DDX43, SHB, TMEM181, RORA, SNURF, IL15, MRGPRX3, GRPR, TMEM114, KRT10, TCP11, JARID2, CDH11, AKIRIN1, WNT5B, GDF11, NOBOX, SAMD5, PSRC1, LRFN5, NRROS, DNAJB6, ZNF521, BMP4, OR9K2,
LILRA5, ELF2, KLF17, POU5F1B, FHIT, DSEL, APOBEC3G, SHCBP1L, FUT9, UQCR10, TRIM42, ANAPC10, RCC2, SNX13, TSEN15, CHN1, RAPGEF2, TPH2, CFAP47, B3GNT7, FRMD4B, DMAC1, CD200, RAC2, ETV6,
DDI2, SHISA2, GSTA1, POMK, RGS6, ARMC2, APOBEC3F, CLDN9, PRDM5, KCNMB4, KLF5, FOXB1, EFHD2, NAA20, FHDC1, SMARCA2, HEPH, EML1, SKOR1, DDX46, NXN, FABP7, MRGPRX2, ESRRG, CNOT12,
ARHGEF10L, CADPS, KIFBP, RNF220, BUD13, ASIP, VWDE, ANKRD7, LHFPL1, NANOGP1, GIMAP5, DLX3, NR6A1, PPP4R3C, ZBTB4, SOX11, DACH1, FAM227B, ARHGEF38, BANP, LYN, ALDH1A2, SCGB3A2, MBP, SOX5,
DPPA5, BCOR, UBE2D2, NAV3, GATA6, KDELR2, FTHL17, SMARCA1, KANK4, TOMM7, SGK1, CACNA2D1, STAT3, SLC35F6, MOCS1, CDH2, GDAP1, SMIM10, TMEM161B, POU3F2, GRIP1, GALNTL6, SMIM10L2B, SLC4A5, ACTR3B,
KLF13, CNTN5, EPHB1, HK3, FAM110B, IL20RA, BORA, HSD17B4, RERE, ADRA2C, RTP4, NKAIN2, FLNB, WDR49, GGACT, CCDC148, GPRC5B, RNASET2, MC4R, PIM1, TCIM, CCDC88A, TSN, CD99L2, NKAIN3,
FLT3, PCBP1, SMURF1, CLEC3A, SLC22A16, LNPK, SCHIP1, ZAP70, DOCK3, LDB2, EDA, PLPP3, WEE1, ZSCAN5A, APOBEC3H, FLRT1, TMEM132D, SMAD7, PIM2, PMAIP1, IMPG1, SNX16, LANCL3, ELL, AFF2,
CDH4, NDST4, SFRP2, HEY2, FLAD1, CDYL, DLC1, IFITM3, NANOGP8, AHI1, FOXN3, PLG, PSAT1, SLTM, PRDM14, SRC, RSF1, PEA15, INO80D, FAM124A, DRAM1, SEMA6D, PPP1R12B, PAK1, UGT8,
SOWAHD, PCLAF, PEBP4, DDR2, KIF21A, ZSCAN5C, DUT, PEAK1, STOM, PHIP, IFITM2, LMBRD1, LGI2, ZNF385B, CYP46A1, NAV2, SYTL3, GSTA2, SLC13A1, CBY2, NCAM2, SMC6, RBPJ, DENND1A, ALKAL1,
NCOA3, NTRK3, DENND1B, RHBDL3, SLBP, NBEA, GSTA3, SLITRK2, COLEC12, ZNF322, UBA1, CAPN3, TMC5, SLC60A2, LRIG1, FOXP1, MBNL3, SERF1A, YIPF5, SLC2A3, ATP6AP2, ATRX, MRPL20, EMP1, OPRK1,
EXOSC5, ZSCAN5B, PEG10, PCDH9, CCDC33, RALGAPA2, EPHA4, B4GALT4, FRK, SPINK2, BBS10, GABRQ, FAM222B, TFE3, GSX2, MARCKS, SOX9, AP3B1, LBR, ERCC4, CCNJL, SLC38A6, RTN4IP1, UST, RGMA,
RBM39, SNRPN, NOVA2, GDE1, ZNF7, GBX2, BRINP2, PPEF2, SHROOM2, REST, GCFC2, PLCL2, FGF7, LAMB1, NRXN1, GSTA5, TERF1, PTPDC1, MED12, FOXI3, LRRC4C, DYNC1LI1, PRICKLE1, GSDME, FBRS,
GHSR, ZNF385C, CLDN2, TESPA1, FAT4, BRS3, PTGFRN, DAGLB, NAGA, PCDH10, UGT1A6, NFE2L1, CLEC5A, GOLGA4, LMX1B, LALBA, SEPHS1, SASH1, PPP1R3A, STAU2, HELZ, ADAMTS10, FTH1P19, ELMO1, WWTR1,
SLC25A4, ZSCAN5DP, TMEM135, HS3ST4, AHCY, DPP10, PSORS1C2, GPC4, SWAP70, PIK3R3, PIP5K1C, LEFTY2, LEFTY1, LHX8, ELP1, APOBEC3D, SEMA3A, WAPL, PKP2, JAG2, INTS6L, TMPRSS11E, VIT, OTUD3, CD82,
TRDN, ZNF277, PRSS48, PHLDA1, RBFOX1, NDUFV2, NR5A2, COXFA4L2, FAF1, BHLHE22, LRRIQ3, ATXN7L3B, ARID1B, SMIM10L2A, RAD51AP2, OSTN, CPXCR1, RNGTT, GALNT7, FOXK1, RANBP2, ZNF483, ITPRID1, ASIC2, SCN2A,
RAD51B, CA13, SERF1B, CTNNA2, CSF3R, DDX18, MIS18BP1, MPC1, A4GALT, SIAH2, EIF4EBP1, SMPDL3A, ZMIZ2, GALNT17, TRPC7, NCOR2, SPATA7, SORBS2, ABCA1, UMPS, PRPS1, POU3F1, AKAP6, EQTN, OLAH,
ASH2L, SYNPR, APOBEC3B, BEX4, NIBAN1, MRPS5, SLC2A14, SMAD2, ADGRB3, FURIN, CLPS, GPR174, TP53BP2, CLSTN2, MAP4K5, MYO3B, OXSR1, NR2F2, RIMS2, MYO1E, SNX8, RUNX1, PRKAR2A, ROBO2, LRRC41,
SLC15A2, HHAT, SMPD1, PRRC2C, KIAA1217, NRARP, HPCAL4, WEE2, POU5F1, DUSP6, FBXO32, PABPC4L, ZYG11A, FCHO1, LRFN3, ADCYAP1, THSD7B, PIPOX, PMFBP1, ADGRG2, NANOG, NMNAT2, PHC1, WDR74, SLC35D3,
MAN1C1, BDH1, SLC3A1, SOX2

Study: PMC8423434
